Organism: Homo sapiens
Source: Rat Genome Database disease ontology annotations
Evidence codes: IAGP association of genotype and phenotype

Genes annotated directly (6):
- GLI3 (GLI family zinc finger 3): IAGP from ClinVar
- GNB2 (G protein subunit beta 2): IAGP from ClinVar PMID:25741868
- KCNA1 (potassium voltage-gated channel subfamily A member 1): IAGP from ClinVar PMID:23349320
- PIK3CA (phosphatidylinositol-4,5-bisphosphate 3-kinase catalytic subunit alpha): IAGP from ClinVar PMID:23946963
- RARB (retinoic acid receptor beta): IAGP from ClinVar PMID:25741868
- SLC2A10 (solute carrier family 2 member 10): IAGP from ClinVar PMID:17935213

Disease: diaphragmatic eventration
A congenital abnormality characterized by the elevation of the DIAPHRAGM dome. It is the result of a thinned diaphragmatic muscle and injured PHRENIC NERVE, allowing the intra-abdominal viscera to push the diaphragm upward against the LUNG.
Identifier: DOID:10480
Synonyms: Diaphragm Eventration; Eventration of Diaphragm
Parent terms: is a diaphragm disease; is a Digestive System Abnormalities
